Syngr3
Mus musculus, miEAA, miRTarBase mature

microRNAs (2):
mmu-miR-297a-5p, mmu-miR-541-5p
